GO term: telomerase RNA binding
Species: Arabidopsis thaliana
Database: Gene Ontology annotations
Description: Binding to the telomerase RNA template.
Identifier: GO:0070034
Parent terms: is a RNA binding
Aspect: molecular function
Evidence codes: IBA biological aspect of ancestor

Genes annotated directly: enables, IBA (4):
- AT1G28260 (Telomerase activating protein Est1)
- NOP10 (nucleolar RNA-binding Nop10p family protein)
- SMG7 (Telomerase activating protein Est1)
- TERT (telomerase reverse transcriptase)
